Organism: Homo sapiens
Source: Enrichr library Virus-Host PPI P-HIPSTer 2020
Set type: human proteins that interact, or are predicted to interact, with a virus or viral protein
Resource: http://phipster.org/

Genes (14):
APP, BRCA1, CDK2, CSNK2A1, ELAVL1, FN1, GRB2, GSK3B, NPM1, SRC, STAT1, STAT3, SUMO2, TUBB

Set: Human stool-associated circular virus NG13 capsid protein (gene: cap)
